Organism: Homo sapiens
Source: miEAA, NPInter mature

microRNAs (40):
- hsa-miR-1207-3p
- hsa-miR-124-3p
- hsa-miR-1257
- hsa-miR-1270
- hsa-miR-1294
- hsa-miR-1321
- hsa-miR-15a-3p
- hsa-miR-15b-3p
- hsa-miR-16-1-3p
- hsa-miR-1827
- hsa-miR-1909-3p
- hsa-miR-195-3p
- hsa-miR-214-3p
- hsa-miR-3116
- hsa-miR-3191-3p
- hsa-miR-324-3p
- hsa-miR-326
- hsa-miR-330-3p
- hsa-miR-339-3p
- hsa-miR-362-3p
- hsa-miR-423-3p
- hsa-miR-424-3p
- hsa-miR-4254
- hsa-miR-4270
- hsa-miR-4303
- hsa-miR-497-3p
- hsa-miR-500b-5p
- hsa-miR-518a-3p
- hsa-miR-527
- hsa-miR-548s
- hsa-miR-607
- hsa-miR-620
- hsa-miR-631
- hsa-miR-650
- hsa-miR-6838-5p
- hsa-miR-761
- hsa-miR-765
- hsa-miR-92a-1-5p
- hsa-miR-92a-2-5p
- hsa-miR-940

microRNA set: SLC22A17
